Organism: Dictyostelium discoideum
Source: Gene Ontology annotations
Aspect: biological process
Evidence codes: IBA biological aspect of ancestor; IEA electronic annotation

Genes annotated directly (2):
- mcfQ (mitochondrial substrate carrier family protein): involved in, IEA
- mcfW (mitochondrial substrate carrier family protein): involved in, IBA

GO term: NAD transmembrane transport
The process in which a nicotinamide adenine dinucleotide is transported across a membrane; transport may be of either the oxidized form, NAD, or the reduced form, NADH.
Identifier: GO:0035352
Synonyms: NAD membrane transport
Parent terms: is a NAD transport; is a purine-containing compound transmembrane transport; is a nucleotide transmembrane transport
